CCDC125 (Homo sapiens): relations recorded in curated interaction databases

CCDC125 interacts with AIRIM (IntAct/BioGRID) [PMID 32296183]; ATOSB (IntAct/BioGRID) [PMID 32296183]; BMP7 (IntAct/BioGRID) [PMID 32296183]; C21orf58 (BioGRID) [PMID 32296183]; C22orf15 (IntAct/BioGRID) [PMID 32296183]; CCNF (BioGRID) [PMID 36114006]; CCNG1 (IntAct/BioGRID) [PMID 32296183]; CDC23 (IntAct/BioGRID) [PMID 32296183]; CDC27 (IntAct/BioGRID) [PMID 30021884]; CDK18 (IntAct/BioGRID) [PMID 32296183]; CEP95 (IntAct/BioGRID) [PMID 32296183]; EIF3D (IntAct/BioGRID) [PMID 32296183]; FAM107A (IntAct/BioGRID) [PMID 32296183]; FAM161A (IntAct/BioGRID) [PMID 32296183]; FAM161B (IntAct/BioGRID) [PMID 32296183]; FAM47B (IntAct/BioGRID) [PMID 32296183]; FLYWCH1 (IntAct/BioGRID) [PMID 32296183]; GAS8 (IntAct/BioGRID) [PMID 32296183]; GEM (IntAct/BioGRID) [PMID 32296183]; HACE1 (BioGRID) [PMID 24614889]; HAPLN2 (IntAct/BioGRID) [PMID 32296183]; HDAC4 (IntAct/BioGRID) [PMID 32296183]; KAT5 (IntAct/BioGRID) [PMID 32296183]; KIF9 (IntAct/BioGRID) [PMID 32296183]; KRTAP13-2 (IntAct/BioGRID) [PMID 32296183].
CCDC125 interacts with LCE2C (IntAct/BioGRID) [PMID 32296183]; MYH1 (IntAct/BioGRID) [PMID 32296183]; NEBL (IntAct/BioGRID) [PMID 32296183]; NSD1 (IntAct/BioGRID) [PMID 32296183]; NSMF (IntAct/BioGRID) [PMID 32296183]; OTOS (IntAct/BioGRID) [PMID 32296183]; PKP2 (IntAct/BioGRID) [PMID 32296183]; PRPF3 (IntAct/BioGRID) [PMID 32296183]; PTPA (IntAct/BioGRID) [PMID 32296183]; RAB2A (IntAct/BioGRID) [PMID 32296183]; RIPOR3 (IntAct/BioGRID) [PMID 32296183]; SFN (IntAct/BioGRID) [PMID 32296183]; SNW1 (IntAct/BioGRID) [PMID 32296183]; SPMIP2 (IntAct/BioGRID) [PMID 32296183]; STX11 (IntAct/BioGRID) [PMID 32296183]; TCHP (IntAct/BioGRID) [PMID 32296183]; TEAD4 (IntAct/BioGRID) [PMID 32296183]; TRIM14 (IntAct/BioGRID) [PMID 32296183]; TSGA10IP (IntAct/BioGRID) [PMID 32296183]; UACA (IntAct/BioGRID) [PMID 32296183]; YWHAE (IntAct/BioGRID) [PMID 32296183]; YWHAH (IntAct/BioGRID) [PMID 32296183]; YWHAQ (IntAct/BioGRID) [PMID 32296183]; YWHAZ (IntAct/BioGRID) [PMID 29530978, 32296183]; ZFP1 (IntAct/BioGRID) [PMID 32296183].
CCDC125 interacts with ZFYVE26 (IntAct/BioGRID) [PMID 32296183]; ZNF165 (IntAct/BioGRID) [PMID 32296183]; ZNF230 (IntAct/BioGRID) [PMID 32296183]; ZNF250 (IntAct/BioGRID) [PMID 32296183]; ZNF32 (IntAct/BioGRID) [PMID 32296183]; ZNF337 (IntAct/BioGRID) [PMID 32296183]; ZNF343 (IntAct/BioGRID) [PMID 32296183]; ZNF417 (IntAct/BioGRID) [PMID 32296183]; ZNF436 (IntAct/BioGRID) [PMID 32296183]; ZNF552 (IntAct/BioGRID) [PMID 32296183]; ZNF557 (IntAct/BioGRID) [PMID 32296183]; ZNF564 (IntAct/BioGRID) [PMID 32296183]; ZNF587 (IntAct/BioGRID) [PMID 32296183]; ZNF764 (IntAct/BioGRID) [PMID 32296183]; ZNF792 (IntAct/BioGRID) [PMID 32296183]; ZNF837 (IntAct/BioGRID) [PMID 32296183]; ZNF883 (IntAct/BioGRID) [PMID 32296183].